Relations of Homo sapiens SAP30BP in curated interaction databases, through Pathway Commons

SAP30BP interacts with ACTC1 (BioGRID) [PMID 30890647]; ATF1 (BioGRID) [PMID 22939629]; ATG16L1 (BioGRID) [PMID 30196744]; BRD2 (BioGRID) [PMID 36736316]; BRD3 (BioGRID) [PMID 31753913]; CC2D1A (BioGRID) [PMID 35831314]; CCNL1 (IntAct/BioGRID) [PMID 32296183, 33961781]; CCNL2 (BioGRID) [PMID 33961781]; CDK11A (BioGRID) [PMID 26344197, 33961781, 36736316]; CDK11B (BioGRID) [PMID 33961781, 35271311, 36736316]; CHMP4B (BioGRID) [PMID 31586073]; CHMP4C (BioGRID) [PMID 31586073]; CSNK2A1 (IntAct/BioGRID) [PMID 22113938, 32707033, 33961781, 36736316]; CSNK2A2 (IntAct/BioGRID) [PMID 23455922, 32707033, 36736316]; CSNK2A3 (BioGRID) [PMID 36736316]; CSNK2B (BioGRID) [PMID 35271311]; DCTN1 (BioGRID) [PMID 22939629]; DDB1 (BioGRID) [PMID 22939629]; DDX1 (BioGRID) [PMID 22939629]; DHX8 (IntAct/BioGRID) [PMID 22365833, 34079125]; DYNC1H1 (BioGRID) [PMID 22939629]; ESR1 (IntAct/BioGRID) [PMID 31527615]; ESR2 (BioGRID) [PMID 29509190]; EWSR1 (BioGRID) [PMID 22939629, 24999758]; EZH2 (BioGRID) [PMID 27634302].
SAP30BP interacts with FBXO32 (BioGRID) [PMID 33462405]; FHL2 (IntAct/BioGRID) [PMID 18255255]; FHL3 (IntAct/BioGRID) [PMID 25416956, 32296183]; FLNC (BioGRID) [PMID 22939629]; FRA10AC1 (IntAct/BioGRID) [PMID 22365833]; FUS (BioGRID) [PMID 22939629]; GOLGA2 (IntAct/BioGRID) [PMID 25416956]; GSK3B (IntAct/BioGRID) [PMID 21900206]; H4C1 (BioGRID) [PMID 30804502]; H4C11 (BioGRID) [PMID 30804502]; H4C12 (BioGRID) [PMID 30804502]; H4C13 (BioGRID) [PMID 30804502]; H4C14 (BioGRID) [PMID 30804502]; H4C15 (BioGRID) [PMID 30804502]; H4C16 (BioGRID) [PMID 30804502]; H4C2 (BioGRID) [PMID 30804502]; H4C3 (BioGRID) [PMID 30804502]; H4C4 (BioGRID) [PMID 30804502]; H4C5 (BioGRID) [PMID 30804502]; H4C6 (BioGRID) [PMID 30804502]; H4C8 (BioGRID) [PMID 30804502]; H4C9 (BioGRID) [PMID 30804502]; HMGB1 (IntAct/BioGRID) [PMID 29721183]; HNF4A (BIND) [PMID 14988562]; HNRNPH1 (BioGRID) [PMID 26760575].
SAP30BP interacts with HSPA1A (BioGRID) [PMID 32687490]; HSPA1B (BioGRID) [PMID 32687490]; HSPA7 (BioGRID) [PMID 32687490]; HSPD1 (BioGRID) [PMID 22939629]; HUWE1 (BioGRID) [PMID 25147182]; KBTBD4 (BioGRID) [PMID 33417871]; KIF14 (BioGRID) [PMID 31586073]; KMT5C (IntAct/BioGRID) [PMID 24981860]; LMNA (BioGRID) [PMID 22412018]; MAGEA9 (BioGRID) [PMID 33961781]; MAGEA9B (BioGRID) [PMID 33961781]; MEPCE (BioGRID) [PMID 17643375]; MLX (IntAct/BioGRID) [PMID 18255255]; MOV10 (BioGRID) [PMID 22658674]; MYC (BIND/BioGRID) [PMID 12808131, 35013218, 36424410]; MYCN (BioGRID) [PMID 35013218]; NAA40 (BioGRID) [PMID 33916271]; NLRP7 (BioGRID) [PMID 33838681]; NR2C2 (BioGRID) [PMID 30463901]; NSD2 (BioGRID) [PMID 31248990]; NTRK1 (BioGRID) [PMID 25921289]; NXF1 (BioGRID) [PMID 22658674]; OCRL (IntAct) [PMID 25107275]; OGA (BioGRID) [PMID 33961781]; OGT (IntAct/BioGRID) [PMID 32296183, 32994395].
SAP30BP interacts with POC1A (BioGRID) [PMID 33961781]; PRKAR1B (IntAct/BioGRID) [PMID 32296183]; PUF60 (IntAct/BioGRID/HPRD) [PMID 16189514, 18255255, 21516116, 22365833, 25416956, 32814053]; RAD18 (BioGRID) [PMID 31076518]; RAF1 (BioGRID) [PMID 36244648]; RBM17 (IntAct/BioGRID) [PMID 22365833]; RBM39 (IntAct/BioGRID) [PMID 22365833]; RPS6KA6 (IntAct/BioGRID) [PMID 21900206]; SAP30 (HPRD) [PMID 15496587]; SF3A2 (IntAct/BioGRID) [PMID 17332742]; SHMT2 (BioGRID) [PMID 22658674]; SNCA (BioGRID) [PMID 17893145]; SNRNP70 (BioGRID) [PMID 29802200]; SUPT5H (IntAct/HPRD) [PMID 16169070]; SWSAP1 (IntAct) [PMID 31665741]; TAF1 (BIND) [PMID 12808131]; TAF15 (BioGRID) [PMID 22939629]; TERF1 (BioGRID) [PMID 20811636]; TERF2 (BioGRID) [PMID 20811636]; TERF2IP (BioGRID) [PMID 34079125]; TFIP11 (IntAct/BioGRID) [PMID 25416956, 31515488]; THAP1 (IntAct/BioGRID) [PMID 25416956]; THOC1 (IntAct/BioGRID) [PMID 22365833]; TLK2 (IntAct) [PMID 33323470]; TRIM25 (BioGRID) [PMID 29117863].
SAP30BP interacts with TRIM28 (BioGRID) [PMID 32068487]; TRIM67 (BioGRID) [PMID 36215168]; TXNIP (BioGRID) [PMID 27437069]; TYW5 (BioGRID) [PMID 33961781]; U2AF2 (IntAct/BioGRID) [PMID 22365833]; UBE2O (BioGRID) [PMID 36273042]; USP7 (IntAct/BioGRID) [PMID 35044719]; WDR77 (IntAct/BioGRID) [PMID 22365833]; WDR83 (IntAct/BioGRID) [PMID 22365833]; XRCC6 (BioGRID) [PMID 30585729]; ZBTB2 (BioGRID) [PMID 33301849]; ZC3H18 (BioGRID) [PMID 29298432]; ZNF212 (IntAct/BioGRID) [PMID 18255255]; ZNF408 (IntAct/BioGRID) [PMID 18255255]; ZRANB1 (BioGRID) [PMID 35944360].